# axon extension (GO:0048675)

Organism: Caenorhabditis elegans
Source: WormEnrichr library GO Biological Process GeneRIF
Set type: genes linked to the term through PubMed papers that mention both

Genes (27):
- aak-2 (5'-AMP-activated protein kinase catalytic subunit alpha-2)
- ani-1 (Anillin-like protein 1)
- cdc-42 (Cell division control protein 42 homolog)
- daf-12 (Nuclear hormone receptor HR3;Nuclear hormone receptor family member daf-12)
- daf-16 (Forkhead box protein O)
- dgn-1 (Dystroglycan 1)
- dlk-1 (Mitogen-activated protein kinase kinase kinase dlk-1)
- hlh-16 (BHLH domain-containing protein)
- hlh-17 (Helix-loop-helix protein 17)
- madd-4 (Protein madd-4)
- mig-10 (Abnormal cell migration protein 10)
- mig-2 (Ras-related C3 botulinum toxin substrate 1;Signal recognition particle protein)
- mls-2 (Homeobox protein mls-2)
- rhgf-1 (Guanine nucleotide exchange factor)
- rpm-1 (E3 ubiquitin-protein ligase rpm-1)
- rsks-1 (Ribosomal protein S6 kinase beta)
- sax-3 (Protein sax-3)
- slt-1 (Slit homolog 1 protein)
- spon-1 (Spondin-1)
- tba-1 (Tubulin alpha chain)
- unc-40 (Netrin receptor unc-40)
- unc-59 (Septin)
- unc-6 (Netrin unc-6)
- unc-61 (Septin;Septin-type G domain-containing protein)
- unc-70 (Spectrin beta chain)
- unc-73 (CRAL-TRIO domain-containing protein;DH domain-containing protein;Rho guanine nucleotide exchange factor 26;Triple functional domain protein)
- vab-3 (Paired box protein 6 homolog)
